Organism: Homo sapiens
Source: Harmonizome dataset TargetScan Predicted Nonconserved microRNA Targets
Set type: microRNA
Association: target gene-microRNA associations predicted using nonconserved miRNA seed sequences
Measurement: association by computational motif search

Genes (602):
PLEKHA5, NAP1L5, C19orf18, NR3C1, IFT70B, PIK3C2B, COQ10A, PATE2, SPINK7, CYP2E1, TRIM51, CCDC121, LINC02898, PMM1, ZNF3, VDAC2, ODF2L, RBM41, RTBDN, STOM, ARHGEF33, APOBEC3A, APOBEC3B, PCDHB7, SPHKAP,
ARL8B, ZMYND12, PCDH15, MTHFD1L, UNC45B, HAS2, ITGA1, KLK5, CD3G, C21orf91, CLEC4E, GREM2, SIRAL1, ILF3, C2orf68, C7orf57, CDC23, POFUT1, ABCA9, ZNF627, SH3BP2, DDX31, CERKL, ZNF26, UTS2B,
SYNE3, DEPDC1, R3HCC1, BRAP, ESRRB, TRAF5, ASPH, PECAM1, IDH3G, CYP4F11, FAM110B, DDX52, ALKAL1, IL5RA, CFAP77, ZNF630, SULF2, MS4A6A, ZNF813, ZZZ3, CORO1C, DNAJC27, GLCCI1, TRIM48, TRIM49D1,
NHSL3, USP45, TMEM37, ZNF70, TRIM49D2, CD58, SPATA16, PRELID3A, TUBA1B, ENTR1, SPRY3, OPA1, CNGB1, FKBP11, VGLL1, PRRT1, IL20RB, CREG1, SANBR, MIP, SPIN4, SPOCK1, H2AC8, OASL, FGF18,
SPATA46, ZBED8, CD8B, LGALS13, ACSS1, PACS1, LINC02902, SYN2, HPS4, ASIC1, FBXO42, WNT8B, CNGA2, VPS26C, CDCA4, NBAS, COX15, NDUFB4, VSTM4, ITIH5, ZNF273, FBXO7, UBASH3A, METTL27, TYW1,
RPEL1, DACT1, EPPIN, LHPP, GPC4, EOLA1, UPF3A, PCTP, ZNF138, ACBD7, LILRA6, SEPTIN6, PLGLB1, AKAP8, FFAR2, USP29, CEACAM7, SACK1A, ZNF473, ARMC8, BRI3BP, STX3, NANOS1, LRRC32, MCIDAS,
ABHD4, POLR1H, FCRL5, RUNX1, SUCLG2, PDE8A, SLC30A7, ZNF510, RDH8, ADGRA2, ZFP3, OSBPL11, PLGLB2, CHST12, GCK, PECR, RBM15B, SLC22A7, SARDH, AP1M1, COMMD9, ABHD10, AP4S1, CRTAP, DCUN1D3,
TEDDM1, RXRB, OXER1, SLC6A4, P4HA3, SCTR, CDC14A, ZNF169, PPP1R3C, TREM1, ZNF721, TMEM80, VANGL2, NFE2, GNG11, GALNT17, EXD2, RDH16, FUT1, FAM161B, ZNF689, VAV3, CS, CMTM8, MEN1,
GREB1, PLAAT5, PKIA, SRRM1, POLR2G, DDX42, LY6S-AS1, CCM2, POLR2C, MCEMP1, DMBT1, KIAA1614, LRRC19, POLR3E, TSPAN2, RC3H2, CFAP74, TYW3, VSIR, MASP1, TRADD, PHF2, FAM157B, TRIM72, ADH1B,
IL18R1, ZNF764, PHTF2, COL3A1, ESRP1, MFSD12, PTGIS, NOL4, KIF1B, SEL1L, CHTOP, LGALS9C, RAP2B, SRPRA, ZNF124, ADAM33, ZMYM3, RPE, ONECUT2, IPO5, VMA12, CBY1, MED31, ADARB2, KHDC4,
ZBTB24, PIN4, GIGYF2, VSIG10L, LRRTM4, ERGIC1, TSPAN14, ARRB1, PDGFD, GAL3ST4, PMAIP1, FOXN4, VPS13C, TGFBR1, ITGB3, NIN, FSHR, PPIC, C16orf82, CAB39L, SNX20, C6orf89, CIMAP1D, TRIM54, MUC12,
TOMM20, HIC2, TMEM116, SORCS1, KIAA1328, AKT1S1, PKP2, RAB14, ERVFRD-1, APBA1, UNC5CL, OLFM4, UBXN2A, FSTL3, MADD, LMAN1, ZNF213, JCAD, E2F2, DUSP4, LOC253044, BNC1, PCSK1, HEPACAM, MAN2A2,
C2orf69, GPATCH4, NOL6, PRH2, TRIM38, KANK4, ANAPC2, ANAPC7, FAM157A, GATC, KRT82, LRRC8A, SLC60A2, RNF168, INTS15, QKI, LAT, MFSD8, CPNE7, CT62, FGF23, TMEM260, SEPTIN14, DAPP1, FNDC7,
CD93, KRTAP5-8, HFE, CTNNA1, SLC7A11, RASA3, AMER1, CTAGE1, TYR, LHFPL5, VLDLR, PPP5D1P, JAK1, DCAF8, ARCN1, LANCL1, ATXN10, VAPA, PDCD11, FZD4, JPH2, AK4, C5AR1, ZNF146, PDE11A,
TCOF1, SYNPO, UBP1, GPA33, ARL4C, SLC41A1, PAG1, SNUPN, RAB5B, HLA-DPB1, STAG1, LIN52, DNAJC14, CTNS, PLAT, ZNF577, TTI2, NOS1, DHDDS, HM13, GRIP2, YES1, RNF41, TRPC4AP, IGSF5,
ANKRD55, TAF1B, ERLIN2, SAXO6, USP13, PDS5B, PLXNA1, HLA-DQA1, L3MBTL4, CEACAM5, B3GNT7, ENTPD6, FGFR1OP2, ABCC6, EIF2AK1, PER2, WDR59, PPIL1, PTGES3, NAPEPLD, FAM220A, UTP25, CD177, RNF150, SIDT1,
KLF14, LPCAT2, HTR3E, DIPK2B, CHN2, COL6A3, PSAPL1, BMPR1B, CEP126, TRPM4, NID1, BEST1, LYN, TNPO1, BMP8A, CACNA1H, XPO5, WDCP, SNAP29, RDH10, COL4A4, GPSM1, ADAMTS18, METTL21A, RFC1,
ZNF772, NEDD4, CIBAR2, RTL5, KRAS, MTFR1L, CBX6, B3GNT9, APAF1, SEMA3D, CEMIP2, HDDC3, MTR, TMEM236, CKAP5, TRIM9, TRIM34, PRRC1, PITPNB, CLDN16, RAB29, ENTPD3, CYP19A1, PPT2, GPR153,
USP31, GPR55, RNASE7, FUT4, NRAP, APTX, SH2D7, GLT6D1, WARS2, ZNF106, MCMBP, CFAP70, THSD4, PIK3R5, ZPBP2, CD5, TPM3, APLP1, GALNT12, IGF2, LAT2, TRIM16, WNT7B, DNMBP, MFN2,
ERCC8, ARPC5L, HTR4, SULT2A1, PSMA5, POLM, ABCB5, PDK3, SEC61A1, SPPL2B, CEND1, HPGD, TMC7, TRIM16L, DNAJC30, RNF207, CEP85, OLFML2B, HECTD4, SORD, TRMT13, SEC14L5, LRG1, EPHX2, SHB,
NXPH3, ANKLE2, HPCAL4, PRTFDC1, ZNF22-AS1, PMPCB, CXCL12, PLEKHG4B, SLC25A16, INS-IGF2, APOOL, GOLGA6L9, SLC50A1, HHIPL2, APOL2, GIGYF1, SYT14, SHOX, TSEN34, NDOR1, DLX6, DMP1, EPHA3, SMYD1, TCAF2,
ROCK2, CNDP2, ALKBH8, TNFAIP3, ARC, KRTAP19-3, DNM1L, NDC1, HPS1, OPRM1, ZNF529, ETV1, CIMAP3, ADGRG5, C9orf72, ADGRF5, FAM168A, RAB3IP, MRPL11, TMED7, ATP6V1G2, ORMDL2, OXR1, IDS, CLIP3,
MT1F, MT1M, PTP4A2, MT1E, PURG, TRIM63, SLC35C1, APOL1, FUT9, TAF1A, HDAC3, PACS2, SLC2A4RG, NF1, SMIM8, AP3B2, GOLGA6L10, NDRG3, CEACAM19, MSTO1, RASSF5, LONRF3, C18orf54, TRIM68, GLT8D1,
RCAN3, TAP2, MYL12B, TMEM218, FAM120C, AFF4, NDUFC2-KCTD14, TMCC1, SEMA5A, ZC3H12B, TXNL4B, SRPRB, DHRSX, PPP4R4, XPO4, ANKRD13A, FNDC1, STK36, SENP2, DPY19L3, ZNF652, C1orf105, KCTD14, CLEC1A, VDR,
GRIK5, TAGLN2

Set: hsa-miR-4314
Link: http://www.targetscan.org/cgi-bin/targetscan/vert_70/targetscan.cgi?mirg=hsa-miR-4314
